# Gmp, Blood

Organism: Mus musculus
Source: singleCellBase
Tissue: Blood

Markers, PMID 30561324 (3):
Fcgr3, Fcgr2b, Lin-c-kit

Papers: Murine HSCs contribute actively to native hematopoiesis but with reduced differentiation capacity upon aging
